Organism: Homo sapiens
Source: ChEA3 tissue library, adipose
Content: genes co-expressed with the factor in samples of this tissue

Co-expressed genes (300):
ATF5, KLHDC7B, KCNG1, TRIB3, UNC5B, RP11-309L24.6, KCTD1, CA5BP1, SRM, ADCY1, MYH15, IP6K3, MSC, NANOS1, DIRAS1, BRINP2, SLC9A1, OTUB2, SLC24A2, RP11-302M6.4, PATL1, NRSN2, CTC-487M23.8, MOCOS, SLC7A1,
GARS1, TICAM1, NKIRAS2, PCDHAC2, SEPTIN3, TMEM63C, AFAP1, FLRT1, PEG10, CAPN6, DTD1, BMPER, CARS1, CLGN, LEO1, TANC2, SIAH2, GLIS2, NCDN, SAP130, FOXK2, ZDHHC9, CMTM1, STAM, NBR2,
SHMT2, TECPR2, ERICH2, ADM2, YARS1, RPL5P4, EIF4G3, TRIOBP, NOP16, GLI2, RPS15, SLC38A1, RP11-1035H13.3, ISG20L2, MTCYBP1, ELOF1, DNAH10, TTLL4, NOL7, ASB6, CREB3L1, RP11-38C17.1, SLC5A2, FBXW8, BRPF3,
SMARCC1, DLGAP4, FBXO10, CENPBD2P, PDLIM4, SLC38A7, DLG5, VAC14, TMEM201, FAM86DP, ABCC1, MTHFD1L, RP11-325O24.5, NIFK, TENM4, PCDHGA2, SCRN1, RPS2P44, KLHL42, GSK3B, CRMP1, ENTREP3, NXPH4, SERINC2, ATG9A,
SLC6A9, TXNL4B, ZIC1, FAM86JP, SLC31A1, ALDH1L2, AP3D1, SERPINH1, MARS1, TMEM131, ANKRD52, RP11-157G21.2, POLR3D, MOCS3, TULP3, RCN1, RABIF, GADD45A, ZKSCAN7, PIP5K1A, CBX1, GATAD2A, P3H1, SESN2, FTH1P8,
SEC24D, NEO1, SMARCA4, ARHGAP35, FBLIM1, ANKRD11, NHLH1, B3GNT9, ABCF1, PSAT1, GNB5, XYLB, EMC1, TTC23, ASIC1, PCK2, MTHFD2, ASNS, DEGS2, KIAA1191, NACC1, RCC2, SH3BP4, MPV17L2, FAM222B,
PYCR1, CHAC1, OR7E7P, GRIN2D, EPRS1, CTB-63M22.1, FAM3C2P, MTRNR2L11, PLXNA3, DAGLA, SACK1G, HSPA5, NUPR1, EVC, SIGMAR1, SPATA2, FLNC, PAICS, POLR3B, CCNK, COA7, RAI14, GALNT2, BCRP1, RP5-864K19.6,
FAM86C1P, POLR2F, CBARP, PRKCA, HACD3, MARK4, NAT14, SCN8A, LARP6, ERCC2, HOXB5, CKAP4, SALL1, ARSB, P3H4, GLIS3, C11orf24, MTSS2, UCK2, CBX4, LAMP3, RPL5P18, PVR, TLCD3A, TRIM32,
MPV17, CNOT10, CCDC87, AGMAT, KIAA1549L, FHOD3, AARS1, PLOD3, RIOK1, FOXD1, CTPS1, MPI, RP11-89A16.1, DCLK2, WASF1, LRP8, CEP170P1, NUCLEOLIN, NIBAN1, FOXRED2, P3H3, SH3GL1, RRP12, RET, SART3,
SMG9, SPRY4, TUB, ABBA01000934.1, KDM5B, P4HA2, TM9SF4, PCDHGA3, MFAP2, TWNK, KIF7, TONSL, TNFRSF10B, IGF2BP2, CTD-2270N23.1, PKNOX1, PTPRK, TPM2, GPSM1, POLR1G, FAM216A, KCNJ12, UTP11, LRRC27, NEK6,
SLC50A1, HLCS, OR8B2, CDC123, HCFC1, RUVBL1, SH3PXD2A, ZSCAN22, ZFP64, MICAL2, SGPL1, ALG3, CSNK2A1, HIF1A, DCP1B, MINAR1, LONP1, ADAMTS7, MEIS3, NT5C1B, SLC41A1, PRAF2, DLG4, ZNF215, MAP1A,
MEAK7, PTK7, ZFP69B, ULBP2, CACFD1, EVA1A, PCDHAC1, ARSJ, SENP8, PPP5C, SLC39A4, XPO5, DENND2B, ZNF574, RPL7P32, IPO4, MEX3A, CERCAM, RPL7L1, IGF2BP1, ZNF605, SEC61A1, FKBP10, NAV2, PABPC4

Transcription factor: NPAS2 (neuronal PAS domain protein 2)
